pentose catabolic process
Escherichia coli K-12, Gene Ontology annotations

The chemical reactions and pathways resulting in the breakdown of a pentose, any monosaccharide with a chain of five carbon atoms in the molecule.

Identifier: GO:0019323
Synonyms: pentose breakdown; pentose catabolism; pentose degradation
Parent terms: is a pentose metabolic process; is a monosaccharide catabolic process
Child terms with annotated genes: xylulose catabolic process (1); D-ribose catabolic process (2); arabinose catabolic process (8); D-xylose catabolic process (2)
Aspect: biological process
Evidence codes: IEA electronic annotation; IMP mutant phenotype

Genes annotated directly (3):
- rpe (ribulose-phosphate 3-epimerase): acts upstream of or within, IMP PMID:9729441 | involved in, IEA
- sgbE (L-ribulose-5-phosphate 4-epimerase SgbE): acts upstream of or within, IMP PMID:10913097
- ygbL (putative 3-oxo-tetronate 4-phosphate decarboxylase YgbL): involved in, IEA

Further genes annotated to more specific terms (11):
araA, araB, araC, araD, fucA, fucI, fucK, rbsD, rbsK, xylA, xylB
